Organism: Danio rerio
Source: Alliance of Genome Resources curated wild-type expression
Aspect: zebrafish anatomy

Genes expressed here (3):
- myhz1.1 (myosin, heavy polypeptide 1.1, skeletal muscle): (Larval:Protruding-mouth, RNA in situ) PMID:24523292; (Hatching:Pec-fin, RNA in situ) PMID:24523292
- myhz1.2 (myosin, heavy polypeptide 1.2, skeletal muscle): (Larval:Protruding-mouth, RNA in situ) PMID:24523292; (Hatching:Pec-fin, RNA in situ) PMID:24523292
- sox11a (SRY-box transcription factor 11a): (Segmentation:14-19 somites, RNA in situ) PMID:10741422

Structure: somite 8
Undifferentiated mesodermal component of early trunk segment 8 or metamere, derived from paraxial mesoderm; forms the myotome, sclerotome and perhaps dermatome.
Identifier: ZFA:0000858
Parent terms: is a somite
